Paramisgurnus dabryanus: curated Gene Ontology annotations
Source: UniProt-GOA
Evidence codes: ISS sequence or structural similarity

cytoplasm (cellular component, GO:0005737)
- rpl15 (Large ribosomal subunit protein eL15): located in, ISS

cytoskeleton (cellular component, GO:0005856)
- H6V045 (Beta-actin): located in, ISS

dense body (cellular component, GO:0097433)
- H6V045: located in, ISS

focal adhesion (cellular component, GO:0005925)
- H6V045: located in, ISS

plasma membrane (cellular component, GO:0005886)
- H6V045: located in, ISS
